congenital stationary night blindness 1B
Homo sapiens, GenCC gene-disease validity submissions

Identifier: MONDO:0009758

Genes (1):
- GRM6 (glutamate metabotropic receptor 6): definitive (autosomal recessive, Ambry Genetics); strong (autosomal recessive, Labcorp Genetics (formerly Invitae)) PMID:7889569 PMID:15781871; strong (autosomal recessive, Laboratory for Molecular Medicine); definitive (autosomal recessive, G2P) PMID:15781871 PMID:16249515; 1 more
